Organism: Homo sapiens
Source: Harmonizome dataset PFOCR Pathway Figure Associations 2024
Set type: pathway
Association: protein-pathway associations extracted from figures in published literature
Measurement: association by literature curation

Genes (16):
- BMP4 (bone morphogenetic protein 4)
- CX3CL1 (C-X3-C motif chemokine ligand 1)
- CXCL16 (C-X-C motif chemokine ligand 16)
- CXCR2 (C-X-C motif chemokine receptor 2)
- CXCR4 (C-X-C motif chemokine receptor 4)
- DKK1 (dickkopf Wnt signaling pathway inhibitor 1)
- GDF10 (growth differentiation factor 10)
- GREM1 (gremlin 1, DAN family BMP antagonist)
- HGF (hepatocyte growth factor)
- IGF1 (insulin like growth factor 1)
- IGF2 (insulin like growth factor 2)
- LOX (lysyl oxidase)
- LOXL2 (lysyl oxidase like 2)
- MMP2 (matrix metallopeptidase 2)
- MMP9 (matrix metallopeptidase 9)
- TGFBR3 (transforming growth factor beta receptor 3)

Gene list: PMC10177044__F2
Ratio of p38 signaling to ERK determines whether cancer cells enter a dormant state or undergo proliferation (Pathway Figure Optical Character Recognition, )
Study: PMC10177044
Link: https://pfocr.wikipathways.org/figures/PMC10177044__F2.html
